Organism: Homo sapiens
Source: miEAA, NPInter precursor

microRNAs (2):
- hsa-mir-122
- hsa-mir-411

microRNA set: TRIB1
